Factor: RUNX3 (RUNX family transcription factor 3)
Organism: Homo sapiens
Source: ChIP-Atlas target genes
Method: ChIP-seq peaks within 1 kb of the transcription start site, averaged over public experiments; at most 1,000 genes are listed

Genes ranked by mean peak score (1000):
RUNX3, RAB4B, PTK2, PLEKHA1, GSK3B, HELZ2, LMNA, BTRC, RUNX1, SUCLG2, GRHL3, RIN1, ZNRF1, HYLS1, RAB3GAP1, DENND2D, VPS37C, NIBAN3, TTC21A, GORASP1, ARIH2, CTTN, LNPEP, WDR74, SLC2A5,
ALCAM, SPATA4, SNAPC3, TMEM229B, DDHD1, PPFIBP2, FHIP1A, CCL3, FRA10AC1, ARID5A, CD28, RFC2, CYP1B1, MC1R, FGF2, GNA13, CCR1, LSP1, PIK3CA, COA6, CYP51A1, APOBR, MAD2L1BP, KIF13A, LGMN,
SELPLG, RASA1, CCL4L2, CCL4, AMZ1, AFF3, CUEDC1, WNT1, PLEKHG6, ESR1, DOCK10, PSIP1, UTRN, SERF2, ELL3, YARS1, SNTB2, CKAP2, GSPT1, DGKD, BANK1, RPS3A, LZTFL1, PLEKHG1, TADA1,
PIKFYVE, RBSN, SMG6, MAP1LC3B2, SLC39A13, RFFL, LDLRAD4, NDFIP2, RGS1, PARP1, MAD1L1, NFKBIZ, PSMC3IP, BIRC3, ATP2C1, MFF, PDE2A, UHRF2, PIGV, SYTL3, SH2B3, DBNDD1, LAMP3, SLC3A2, CNIH1,
ASAP1, TSACC, CCT3, ABCD2, NCOA3, DOHH, ZNF302, TENT4B, DERL1, SYPL1, PTPN12, FAM234A, SEC14L1, RASGRF1, SPTY2D1, ZMYM4, MGAT1, RAD52, DMXL2, SZRD1, RASSF2, SDCCAG8, CEP170, LAT2, ACSS1,
HSBP1L1, RPRD1A, NAA16, MTRF1, TACC1, NCF4, KANSL1L, PARVB, OGG1, CIROZ, TARS3, HES1, SLFN12L, ZNF705EP, ATAD2B, NOTCH2NLA, SRSF5, ARHGAP31, NSUN6, ODAD1, HECTD1, ICAM1, SMARCC1, CLN5, ABI1,
ZNF341, CD38, WDR41, CD55, ARL5B, SIRAL2, GRIK4, STRADA, TIMM17A, RNF125, TRIAP1, ASNS, C3orf86P, BHLHE40, IFT38, SIRT1, ICE2, NOTCH2NLC, ITGA4, NOTCH2, SHQ1, TRAF3IP3, GCNT1, CD1A, USP6NL,
GTF2A2, JAG1, GPR141, TNFRSF14, SLC4A4, ZNF397, ELF2, ZPBP2, DUSP2, CD59, OR2T1, PIGX, LOC283710, CEP19, GALM, IL6ST, C9orf72, EHF, TBC1D22A, ZFP69B, PJA2, MAPK1, ZYG11B, LILRB1, ZFP3,
ABLIM1, TTLL12, SLC26A11, SGSH, SPECC1, CFLAR, TFAM, ARHGEF3, COPS4, RARG, CD101, KLRD1, ARHGAP45, NOTCH2NLB, PRPF40B, EVI5, ELMO2, TYW3, CRYZ, TOM1, APELA, KRI1, WDFY4, TPR, ODR4,
CBLL1, NPIPB2, ENPP2, GPR171, CCPG1, PIERCE2, EXOSC4, FKBP5, DSTYK, SPAG8, GABARAPL1, CLDN12, CHIC2, RNF139, TLNRD1, CLEC7A, H6PD, TMBIM4, CSK, GPR68, EHD1, CCL3L3, CCL3L1, PIK3R2, TNFRSF17,
CYS1, SLC1A4, MS4A1, RMND5B, ARF6, TPD52L2, IQGAP2, SORBS1, ZP3, MZB1, NINJ2, STING1, YJU2B, POLI, ZNF500, ZZZ3, TNFRSF10C, CCDC117, FAM8A1, F2RL3, MYCBP2, LRRC34, DEF8, THUMPD3, IL4I1,
TLR1, ARHGAP25, TIPE2, SLFN13, AIM2, PTPN22, CYB561A3, CTSZ, BPHL, TMBIM1, SS18, AKAP13, CD79A, KCTD6, ZBTB45, RGS14, PKIG, LASP1, ACAA2, TSC22D2, KCNJ1, DSE, PCM1, HSPA4L, HSH2D,
MYL12A, GHRL, RBM6, IL16, CCL22, PSD4, ZGPAT, ARFRP1, NTMT1, SMAGP, NFE2L1, SMPD1, HMGCL, ARSB, UPF2, RRM2B, DYNLT2B, EPB41L2, CA13, OSBPL8, PPCDC, RBM43, FLCN, HLA-DMB, PLD3,
RAD50, SLC25A37, MBD6, GZF1, DYNC2H1, GPX4, SC5D, PRND, TRIP11, ZNF565, NUF2, GABPB1, FBXO10, ZNF799, AP2A2, PICALM, NR3C1, SEC23B, TMEM147, TMT1A, TRMT6, MCM8, SEPTIN9, NADK, EIF4ENIF1,
BOD1L1, OXR1, BRIX1, ZNF146, BACC1, PPP1R16B, CAPS2, COXFA4, ARL6IP1, CCNI, DPY19L4, VTA1, NMBR, UPF3A, IDO1, ANXA5, BCL2L13, GCFC2, CDK13, HNRNPUL1, WASL, LY9, ACVR2A, SKIL, GTF2E2,
ZNF821, FCRL6, GPN1, CCDC121, TMEM123, NANOS1, SLC35B3, FUS, CNPY3, KMT2A, SSX2IP, MVB12A, BST2, CLCC1, DEGS1, ZBED5, ANXA2R, SIKE1, MDM2, B3GALNT2, PCMT1, RAD51, MRPS23, MX2, HECTD4,
SAMD10, SPATA6L, CCDC88A, CARMIL1, SFT2D3, MOSPD3, CCDC28B, LOC645177, LINC02909, BATF, CLECL1, NOS1AP, BIRC2, LACC1, CCDC122, BNIP3, TMEM37, ZNF443, CEP83, CNTRL, STK11IP, TPM1, ASB1, PPA2, CBLB,
ZNF529, SLC33A2, SLCO4C1, C5orf34, PIMREG, CCR7, TIPARP, SAC3D1, CTDSPL2, NAT10, IL21R, LTK, CAMK2D, GADD45B, YAF2, OGFRL1, SPAG1, SCD, PRDM1, RPL22L1, ESYT2, NSFL1C, LPXN, SMG1, PROSER3,
HSPB6, ATP6V1A, ANKRD13C, SREBF2, SCARB2, FAM47E, WASHC3, TP63, TAGLN2, QSER1, TRIM2, SLC12A2, TFAP2A, PRKCI, SKI, ZCCHC3, NBEAL2, SPTBN5, CTH, IFI27L1, DDX24, HNRNPA2B1, CBX3, EIF1B, ARHGAP30,
RBM47, PIGK, SYNJ1, TJP2, MCUB, HERPUD1, CYB561, MRPS18C, HELQ, CTDP1, CTSC, TMEM266, CD48, HOPX, GRAP2, GAN, MGP, ADA2, TNNI2, UGCG, C16orf54, MPC1, AP1G1, GPR146, ZNF318,
NINJ1, NET1, ITGAX, WDR24, RCOR1, COPB1, DIPK2A, NOTCH4, SSH2, COX7A2, PLGRKT, PREPL, PTPN2, STYK1, SRGN, FCHO1, FAM135A, CEP192, TMEM267, FTH1, SLC37A2, PPM1A, SNAP29, PI4KA, TOP2B,
CYFIP2, DCP1B, KAT7, NUP153, NIBAN1, NFKB2, ZNF292, ANKRD46, POLDIP3, USP30, KSR1, ZBTB21, ARHGAP15, HUS1, DENND6A, MTIF2, NCF1, XPO6, PALD1, UBE2L5, KCNN3, PCBP1, CHCHD3, FAF2, UBALD2,
LATS1, FNTA, DENND4A, POFUT2, CDC14B, MTMR12, EGR2, CCDC50, WDCP, MTMR4, TRIM40, FKBP15, AQP3, SIGLEC10, VWA7, DYM, RWDD2A, PGM3, UBAC1, MGAT5, RPS6KA1, SLC35D1, HMGA1, PTGER4, EVL,
RB1, ETFRF1, DNAI7, ZFP91, RMND1, DCPH1, KATNAL2, FCRL4, ERBIN, ODAPH, IL10RA, ZNF692, HEXB, NBN, EHBP1L1, POLE3, C9orf43, POLR3B, DHTKD1, ZKSCAN2, DCLRE1B, SLC48A1, CCDC9, THOC1, CD244,
TRAF4, RIMOC1, EIF4A1, CD36, PRKRA, PJVK, METTL15, KIF18A, EXOSC9, REXO2, H4C12, TSPAN14, SAXO1, RRAGA, RARA, MICAL1, CHKA, PLCXD2, TNPO1, USP22, VPS29, RAD9B, LOC388282, EXD2, KIAA1217,
ADIPOR2, TBCB, POLR2I, ZBTB43, MEMO1, DDX42, CCDC47, TTC39C, ALOX5AP, ACTR6, PIAS2, AP4B1, PPIL2, KDM3A, ZKSCAN3, ANKRD26, ECI1, RGL2, SHBG, LEUTX, CASP8, CSTF2T, NEURL2, CTSA, AMPD3,
ZNG1E, CCDC97, PRKACG, TMC6, USP16, MIA2, ZC3H12C, CFHR4, CCM2, TNFSF14, ZNF561, RPA2, SPTLC3, CLIC1, LAIR1, BORCS5, RDX, H4C4, GTPBP8, PACSIN2, MAK, MICOS13, HSD11B1L, UCHL5, RO60,
CHRNA1, LIMD2, SAT2, TMEM39B, TAB2, HMGB1, NUP133, CCDC15, RIC1, RASAL2, TRIM34, GCLM, DRAP1, C11orf68, CYB5R2, IDE, CCR5, AHI1, ADARB2, ELP3, CPPED1, IFNG, RNF19A, RNF141, N4BP3,
MRPL53, ACKR3, MIOS, CLDND2, TNRC6B, SANBR, TDRD7, SKA2, NKG7, NCOA7, CTNNBL1, MALT1, IFT70B, SLC25A51, FCER2, TMEM260, TXLNB, PRR11, MROH1, SLC39A8, ARHGAP17, IL12RB1, FSD2, ZBTB20, MNS1,
SFSWAP, ANP32E, MGRN1, PPM1M, MSL2, NUDT9, ZSCAN31, UBL5, KBTBD6, SUCLG1, EPRS1, RGS3, DST, NAPA, DTX4, C2orf42, H2AZ2, INTS10, MTRNR2L8, CYP20A1, BZW1, LPAR5, TTC5, PPIB, EPSTI1,
PYCR3, IKZF2, LRRC59, FRMD4A, RHOT1, NDUFC2-KCTD14, NDUFC2, PDAP1, BUD31, ICAM2, SMAD4, ZNF446, SURF6, IL18RAP, CBR4, RICTOR, NCR3, ATP5MC2, NEK8, EXOC5, AP5M1, RCBTB2, PACC1, NUCB2, MMS22L,
ZNF3, SEMA4A, ARL5A, TMX4, NELFA, ZNG1C, ZNF763, GPR55, STAT1, SEC31A, SPAG9, DLAT, GPAT4, NFKBIA, NAGLU, INSC, VKORC1L1, UPP1, SRBD1, LRRC43, TBL3, NAA35, SCAMP1, OCIAD1, ELK4,
TAF15, PPP1CC, BBS2, ELOF1, SLC14A2, RPL22, NUTF2, NOTCH1, CENPT, SUGCT, MPLKIP, CAMSAP2, RPAIN, NUP88, FBXO4, CHFR, LEPROTL1, TRIM38, SMC3, INTS4, DDX60, ANKRD13D, EIF2B5, MEF2C, DSCAML1,
ZNF230, KIFBP, TICAM2, TBCEL-TECTA, TBCEL, TC2N, SH3TC1, CAP1, RPS8, RFESD, NFU1, PCYT1A, CD86, SNX3, GALNT5, PRPSAP1, CEBPZ, ITGB8, ITGAL, RCC1, ZNF101, TRIB1, PEX12, ZNF181, TPGS1,
PPIA, CEP63, ANAPC13, IL12A, NKIRAS1, ZNF584, SLC50A1, GEM, DCLRE1C, CTNNAL1, GPR18, UGGT2, NKD1, RHBDL3, ASXL2, GTPBP10, ABCC11, DARS1, RBPJ, CFAP298-TCP10L, CFAP298, TICAM1, DHX8, TAX1BP1, IVNS1ABP,
LZTR1, DNAJC10, NUFIP1, GPALPP1, SLC7A6OS, PRMT7, PA2G4, CD164, MTA3, COASY, WWOX, SUSD1, SCIMP, ZNG1F, MBNL1, DNAJC2, USP3, CBFB, ACSL1, FBXO8, CTRB1, CEP44, IFI16, E2F4, DYNC1H1,
CCDC171, PARP15, GCA, ZNF148, FOCAD, SELENOH, GKAP1, RGL4, RNASEH1, LMNB1, ZNF142, BCS1L, ATP9B, SYT5, TMEM9B, CREM, SYNPO2L, NBPF11, MCC, SFXN5, FSCN1, ABL1, LONP2, CD226, WNT5B,
USP28, CKAP5, SNX10, SS18L2, CANT1, TPD52, PPP1R18, BRPF1, BID, TUBB2A, SIGLEC6, DEF6, DDX23, LIMS1, NME7, KDM1A, BLZF1, TIAL1, PNRC2, TACSTD2, LSM14B, BIN2, KDM3B, KAZALD1, SQLE,
CIAO2B, CES2, SEMA7A, PPIL3, NIF3L1, NHEJ1, TMEM115, RNFT1, RPL3, RIPK1, NCKAP5L, NCF2, CLNS1A, DCT, USO1, TNFSF15, RPL39L, MED23, FNDC11, RIOK1, CAGE1, DUSP14, CEP112, MYOF, ESCO1,
CETN3, ZBED4, PARS2, SIRT4, HCK, JOSD1, DENND5B, LAPTM5, SAYSD1, ATF7IP, PABPC1, CCDC30, COX6C, SLC16A13, NTRK2, KRR1, STAP1, SESN3, BTF3L4, TMOD1, PCCA, ILF3, STAU1, FAM76B, CEP57
